glutathione
Homo sapiens, DSigDB

Evidence: text mining of abstracts

Genes named with it (190):
- AATF: PMID 20482647, 22120629, 22664226, 21864905, 22575841, 23911202
- ABCA1: PMID 20954830, 19854251, 20937798, 20542051, 21384452, 21577291
- ABCC2: PMID 22521610, 22521610, 20457138, 20457138, 22266045, 22508486
- ABCC3: PMID 21495913, 22863924, 23923647, 21964344, 20060011, 20395880
- ACE: PMID 22663297, 24471927, 24610672, 23266710, 22852795, 24696677
- ACHE: PMID 22533608, 24831121, 22489960, 20738179, 23240726, 21748880
- ACKR5: PMID 24707405, 24716654, 23416166, 21190910, 23758147, 21920430
- ACO1: PMID 22781167, 22539072, 20706790, 21691752, 22962855, 24368555
- AGT (angiotensinogen): PMID 24041923, 21914953, 21925607, 20973927, 23266710, 23816524
- AKR1B1: PMID 22335156, 23989142, 23543324, 23907467, 24125754, 22849540
- ALB: PMID 21806041, 21769910, 24274030, 21196655, 20553945, 19321178
- ALDH1B1: PMID 22195027, 22165294, 23046066, 21254127, 19843705, 22117533
- ALOX5: PMID 22486866, 23146124, 23146124, 24525097, 20136559, 22050225
- APEX1: PMID 24794400, 20653891, 22795847, 22024594, 20956028, 20580239
- APP: PMID 21392579, 22385218, 21699933, 22518836, 24219148, 22437159
- ASRGL1: PMID 22125458, 22944588, 24945397, 24486960, 20832300, 22626798
- ATP1A3: PMID 20528574, 21442899, 21402587, 23069719, 23069719, 25007672
- ATP1B1: PMID 22128445, 20684297, 23734452, 22343412, 23758147, 23183413
- ATP8A2: PMID 21573687, 21689911, 24864035, 21251007, 20501849, 24074580
- AURKB: PMID 20420839, 20888397, 23711494, 20233320, 20020105, 21490148
- BAX: PMID 24592966, 22047016, 22578613, 19931386, 23724090, 21799245
- BCL2: PMID 21720309, 24356867, 22793787, 23430084, 22115789, 20163198
- BCL2L1 (BCL2 like 1): PMID 24419931, 20883774, 19938943, 23499690, 22424444, 23748041
- BDNF-AS: PMID 23221974, 22211685, 19840779, 20888397, 23949197, 23596160
- BTF3P11: PMID 23176170, 23664472, 23664472, 21045148, 21045148, 23743293
- CASP3 (caspase 3): PMID 21430063, 24936835, 21284579, 21514660, 24074580, 24284100
- CASP8: PMID 21334279, 24146141, 20803734, 23418790, 22535572, 23152837
- CASP9: PMID 23315277, 24452864, 24274337, 23891759, 20163181, 20188716
- CBL: PMID 21325602, 22075492, 22609374, 21915176, 24789994, 22633981
- CBX8: PMID 23598234, 23926095, 24464102, 19765857, 24626462, 24636908
- CD4: PMID 24533122, 19591245, 22928106, 23762843, 22691542, 20737246
- CDT1: PMID 21495913, 23383265, 23383265, 19995561, 24456310, 24456310
- CEBPZ: PMID 19931551, 19965775, 23275615, 23448276, 24556569, 24499270
- CFB: PMID 24847092, 21074633, 21541849, 24074147, 23860263, 23937048
- CHST2: PMID 22313526, 22201993, 22002059, 23460799, 24390679, 21495795
- CP: PMID 22225920, 24597309, 19931365, 22281056, 21674966, 21187831
- CRYZ: PMID 24066918, 21187465, 21467631, 22544265, 21721157, 21826057
- CSPG4: PMID 24361887, 23743066, 21847368, 21847368, 20416392, 24439385
- CYBB: PMID 21506107, 21787725, 22406319, 23839498, 19818741, 23612646
- CYCS: PMID 23786375, 21382913, 19837697, 22936601, 20638134, 20356210
- CYGB: PMID 21538802, 20482647, 22876896, 22217779, 20877216, 23668832
- CYP2B6: PMID 23084047, 23208430, 24438363, 23327618, 21753904, 24027582
- CYP2C8: PMID 22015876, 24264056, 22126558, 23152866, 20549620, 21129432
- DDR2 (discoidin domain receptor tyrosine kinase 2): PMID 22268628, 23757405, 21464954, 23775423, 23970950, 21515686
- DECR1: PMID 23569818, 22416140, 21554947, 21534879, 20553945, 19937972
- DIANPH: PMID 21495913, 23926695, 21718105, 19965962, 20012373, 21314459
- DSTN: PMID 21225471, 19951944, 22561702, 24040747, 21045148, 24077948
- EDN1: PMID 21920430, 21490504, 21490504, 21598168, 20424576, 20424576
- EGF: PMID 22088261, 21820723, 20933552, 22129466, 20346036, 23932386
- EGFR (epidermal growth factor receptor): PMID 21964063, 21311795, 24628403, 23930994, 21751261, 22465384
- ELF3: PMID 24376145, 24095958, 23956061, 20936496, 23278692, 21930120
- EPHB2: PMID 21330403, 24324809, 20473523, 20471510, 21250784, 22311972
- F3: PMID 24108579, 24370058, 23852781, 21212510, 20087173, 21467632
- F9: PMID 21442899, 22235674, 20702417, 24370058, 20467245, 23206179
- G6PC1: PMID 23758147, 23394445, 20561774, 22633981, 20007934, 21371873
- GCH1: PMID 22285708, 20307631, 21473798, 21945949, 20808797, 23714698
- GCLM: PMID 20220146, 21894564, 22579812, 20332089, 20051038, 20935175
- GFAP (glial fibrillary acidic protein): PMID 21970823, 24699383, 21971758, 21484266, 23513188, 20953641
- GGT2P: PMID 23345964, 19906130, 20304971, 21047497, 22489126, 23736697
- GINS1: PMID 20099843, 20482862, 20655714, 23418790, 22044191, 22109881
- GLI2: PMID 21792367, 22946548, 21549690, 24458985, 20091676, 20353174
- GLO1: PMID 20454679, 20387042, 23122816, 23122816, 21212464, 24330391
- GLRX: PMID 21323311, 21323311, 24251119, 21707412, 23549272, 20833709
- GLUD1 (glutamate dehydrogenase 1): PMID 22279313, 23178659, 20399810, 21971660, 22041456, 20673055
- GMCL2: PMID 23170977, 21104319, 21920430, 23892356, 21915176, 20802163
- GOSR1: PMID 23742089, 21899313, 22876127, 23867819, 19430957, 23382010
- GPX1: PMID 22954014, 20075283, 21924309, 23716877, 21325237, 21810251
- GPX2: PMID 24176350, 24821780, 19897562, 19897562, 22343421, 22654914
- GPX3: PMID 21493731, 21493731, 24440694, 23837478, 23820559, 23820559
- GSTA4: PMID 23201461, 22002059, 20085333, 20085333, 20836986, 21929724
- GSTK1: PMID 24786099, 22299369, 21494844, 22655244, 21787727, 20944411
- GSTT1: PMID 23534809, 24120392, 23175321, 21558497, 21629772, 23585855
- GSX1: PMID 22615054, 24083827, 21052993, 21668611, 23820559, 22525652
- HAGH: PMID 20387042, 20669241, 20669241, 21212464, 24330391, 20385411
- HBB: PMID 20702497, 21910809, 21501670, 23738045, 23529337, 20498365
- HEBP1: PMID 21554947, 21982768, 22095276, 20594978, 21159318, 23648389
- HK1: PMID 20154192, 21326836, 22539072, 24120946, 22829816, 23255614
- HLP: PMID 20171269, 23669385, 24295364, 20228231, 23770199, 22644267
- HMOX1: PMID 22441647, 19916962, 21538625, 21104319, 21358121, 21358121
- HPD: PMID 20978970, 20304971, 20849958, 24326191, 23257421, 23830461
- HSD11B1: PMID 21546529, 24271261, 22549511, 25049838, 20833235, 21936050
- HSD17B6 (hydroxysteroid 17-beta dehydrogenase 6): PMID 23549272, 23360928, 21908600, 22705944, 20188670, 22179247
- HSPA4: PMID 21174576, 22949855, 22130689, 19924566, 21360557, 20346509
- HSPA5: PMID 20568450, 23275615, 21181559, 24475200, 24475200, 22228760
- HSPB2: PMID 24535708, 22710345, 24753545, 23360166, 22070356, 24324809
- ICAM1: PMID 20674161, 20674161, 22487384, 22089858, 20508868, 22561630
- IDE: PMID 24858370, 24577479, 24522749, 22949875, 21799245, 22221582
- IFNG: PMID 22164280, 20504369, 20504369, 19959244, 19940390, 21640818
- IGFBP1: PMID 20307585, 20392601, 21689549, 21075030, 21075030, 22475096
- IGHV3-16: PMID 23625656, 24120392, 23175321, 21793845, 22686319, 21558497
- IL10: PMID 22214825, 22733840, 22733840, 20955459, 23762843, 19818826
- IL1B: PMID 19321178, 20079818, 20492675, 20470909, 22475096, 22696878
- IL2 (interleukin 2): PMID 23436678, 22214825, 24066918, 22164280, 22114506, 22385249
- IL27: PMID 24147103, 21737938, 21737938, 22242038, 21545428, 21545428
- IL4: PMID 23313471, 24147103, 22114506, 21444154, 22107450, 21134493
- IL6 (interleukin 6): PMID 23910957, 24312131, 21922038, 19321178, 19537921, 20580465
- INS: PMID 22871100, 21898392, 20578960, 21761048, 23282133, 20143969
- IRF6 (interferon regulatory factor 6): PMID 21627821, 23563036, 21991336, 21602605, 23047940, 21970823
- ISYNA1: PMID 20408853, 21671977, 23624076, 23620247, 22197662, 20659888
- JUP: PMID 23616782, 21261643, 20084635, 21373769, 23219577, 23206179
- KAT5: PMID 21812977, 21812977, 23392540, 23392540, 23224027, 22485230
- KCNJ3: PMID 22322192, 20832300, 22934847, 22934847, 24523301, 24523301
- KEAP1: PMID 20800667, 21569103, 20437033, 24788124, 19520915, 19520915
- LCN2: PMID 21566636, 22395790, 23454558, 22005293, 23843788, 23940770
- LDHA: PMID 21317654, 23097154, 22177801, 23142230, 23225968, 23806294
- LEP: PMID 20808936, 21703361, 20673056, 24381219, 21854183, 24891774
- LNPEP: PMID 24266407, 21644204, 22437159, 23517286, 22558930, 21483544
- LPO: PMID 21870603, 22075049, 23850777, 20833164, 20403626, 22550873
- LYZ: PMID 21284805, 23044009, 21945635, 22461355, 20947256, 20954728
- MAOB: PMID 23216110, 24572256, 22960313, 23168242, 23168242, 23168242
- MAPK3: PMID 23110430, 22264143, 24819373, 20888397, 22280989, 22279179
- MCL1: PMID 23661023, 20626587, 21445290, 23636231, 20097690, 23303302
- MMEL1: PMID 24176350, 24361887, 21960354, 22385218, 22487384, 21518981
- MMP2: PMID 23621710, 20506543, 21731450, 21731450, 21762692, 20017487
- MMP9: PMID 21596579, 24899527, 22412999, 21354255, 19930229, 19930229
- MPO: PMID 23660388, 20426818, 20803705, 21299394, 24936835, 20051038
- MTOR: PMID 20363695, 21438046, 22534161, 23336580, 21480805, 21937645
- MTR: PMID 19695821, 22846297, 22730142, 20467093, 23388163, 23950585
- NDUFA5: PMID 20682769, 23224748, 24387634, 23747984, 22151477, 19883686
- NELFCD: PMID 22164280, 22701598, 20885080, 21545428, 21816192, 21877147
- NFKB1: PMID 20070126, 20510876, 20437033, 20492675, 21328970, 20213805
- NFKB2: PMID 23016489, 22280989, 21671977, 20437033, 21861723, 22497453
- NGF: PMID 21635944, 23472850, 22220508, 23158570, 19696069, 22001386
- NLRP1 (NLR family pyrin domain containing 1): PMID 22487454, 25039145, 19947928, 20651358, 20332020, 22296293
- NPHS1: PMID 19936941, 23826003, 21436138, 23469259, 23523466, 22344033
- NR3C1 (nuclear receptor subfamily 3 group C member 1): PMID 23593298, 21949013, 20417731, 20802163, 21945949, 23457673
- NSG1: PMID 21721157, 24753545, 21259021, 23176571, 20456495, 21268136
- OPTN: PMID 20371264, 20371264, 20639279, 20639279, 20822922, 21571356
- P4HB: PMID 23424194, 21435343, 23263672, 23291178, 23116667, 21366409
- PALLD: PMID 22129413, 23589401, 21628957, 21185291, 22957429, 21112834
- PARK7: PMID 24382215, 21317550, 19683835, 22522791, 21091848, 23064436
- PARP2 (poly(ADP-ribose) polymerase 2): PMID 20924558, 23064512, 22229131, 22266044, 22272282, 24528086
- PCNA: PMID 24727215, 20029826, 22293778, 23036453, 22445189, 23422538
- PDXP: PMID 24847092, 24328262, 23368764, 24792057, 20093115, 20148960
- PGP: PMID 21325821, 22429222, 23427069, 22858628, 24154966, 22968475
- PHETA1: PMID 21908600, 22041060, 22458453, 22458453, 22695421, 24789994
- PLAU: PMID 21384452, 20131067, 22338651, 22228760, 21860091, 23618921
- PLXNA3: PMID 23153641, 22300999, 23029413, 22298761, 19117770, 20193479
- PNPLA3: PMID 24770838, 22973892, 24190042, 20428786, 23084042, 24472609
- POLD4: PMID 20596611, 20688501, 21461585, 22526207, 19914335, 24561477
- PON2: PMID 21544882, 21071957, 20061332, 22166502, 23204156, 23303572
- PPARG: PMID 21081902, 20428786, 20179301, 20086036, 20723011, 19996155
- PPIG: PMID 22720059, 20488850, 20970409, 24361489, 24361714, 20020105
- PRDX1: PMID 23956095, 25020380, 20955814, 22146055, 22889167, 21039567
- PRDX2: PMID 22526809, 22489166, 21495913, 24864035, 20935175, 22205973
- PRDX5: PMID 22051046, 23956095, 19951944, 22311601, 22527046, 24983673
- PRRT2: PMID 21510939, 20924558, 24930012, 21039417, 21562285, 22675339
- PRSS3: PMID 20481521, 22076340, 21577291, 20958922, 21704773, 24641270
- PTGS1: PMID 21138398, 24844534, 21792076, 23198688, 23198688, 23198688
- PTK2B: PMID 24028624, 22824368, 23719546, 22178905, 23094836, 24973489
- REG3A: PMID 21220134, 22180848, 23658721, 20109512, 21967732, 21308946
- REXO1L1P: PMID 24038001, 20075283, 21787727, 20981855, 21325237, 22051046
- RGS6: PMID 20301000, 22608235, 21299249, 22122882, 24282406, 22539072
- RHO: PMID 23833516, 23430084, 22362590, 24819373, 23811555, 21851169
- RNASEH2A: PMID 21536125, 20542051, 23016489, 22393254, 21671802, 23872425
- ROCK1: PMID 22100881, 23039789, 20512471, 19800967, 19800967, 21873444
- ROS1: PMID 24727215, 21196386, 21966113, 23861697, 21356279, 24566152
- SCARNA5: PMID 21514660, 24038955, 23907439, 22691542, 23794295, 23796709
- SCD: PMID 21778235, 21911041, 20045379, 22119417, 22763123, 21720005
- SCN5A: PMID 23916252, 22862150, 24592092, 20444311, 24305337, 24221912
- SERPINA1 (serpin family A member 1): PMID 22799388, 24974181, 24300447, 24183097, 24658454, 24854448
- SERPINB2: PMID 20233320, 23219369, 21621684, 21621684, 21860091, 22309505
- SETD2: PMID 21592090, 22011003, 21181559, 24604140, 22902588, 23840457
- SGSM3: PMID 23110430, 23399806, 20471510, 21421692, 20919932, 20926689
- SIRT1: PMID 23020244, 23930106, 22978553, 23726949, 20392170, 21289058
- SLC17A5: PMID 20800087, 21327617, 23327974, 22575972, 23295629, 20716937
- SLC1A1: PMID 22221107, 22934169, 22210510, 22210510, 21373771, 21373771
- SLC25A16: PMID 24801808, 24524555, 22130564, 24055524, 24011712, 22646097
- SLC25A20: PMID 23688542, 23263672, 23240562, 22300019, 21541849, 22250211
- SLC26A1: PMID 20034531, 25079279, 20828599, 21544543, 21187465, 20350562
- SLC7A1 (solute carrier family 7 member 1): PMID 21681153, 21953292, 23716877, 20459658, 23543858, 23848841
- SOD1: PMID 22205973, 20509297, 19915997, 23743066, 21354328, 23110934
- SOD2: PMID 24664350, 20347443, 23295412, 23963800, 23256452, 23718983
- SORD: PMID 22386858, 21749217, 22423974, 23392579, 24231732, 22609218
- ST3GAL4 (ST3 beta-galactoside alpha-2,3-sialyltransferase 4): PMID 21428214, 21851169, 21165335, 21281245, 23075723, 22170092
- STAT3: PMID 22078810, 24450414, 24450414, 20567235, 20224768, 25072782
- TAOK1: PMID 21815883, 22075492, 24819373, 22244329, 22280989, 22330065
- TAS2R62P: PMID 22045490, 22153751, 20490902, 21860091, 20724034, 23421684
- TLR4: PMID 24607701, 21970823, 22790970, 22525864, 20540783, 20540783
- TNF: PMID 20357413, 22035794, 19321178, 20392601, 23349099, 24066918
- TP53: PMID 21090699, 21633642, 21628957, 20060462, 20653470, 19662508
- TRAPPC9: PMID 21306127, 24395455, 23044091, 24801808, 20444311, 23881849
- TXN: PMID 23966635, 22051046, 23549272, 24176350, 20045723, 20385027
- TYRP1: PMID 20187605, 24959584, 23451087, 24853758, 22053812, 22258694
- UBL4A: PMID 22642157, 24356867, 20143450, 20143450, 22849335, 23801924
- VCAM1: PMID 22330938, 23950585, 23566285, 21512820, 23964833, 22228310
- VEGFA: PMID 21139682, 24800654, 20408853, 23173574, 20042658, 20530432
- WDTC1: PMID 21541849, 21130834, 23868298, 20958999, 22117450, 22940002
- WLS: PMID 23206830, 22054034, 21078981, 21919981, 24601535, 22086004
- XDH: PMID 23833436, 21391758, 21854137, 23880864, 20868655, 22420998
